Organism: Homo sapiens
Source: Harmonizome dataset GO Biological Process Annotations
Set type: biological process
Association: gene-biological process associations from curated gene annotations
Measurement: association by literature curation

Genes (26):
CAPN3, LACRT, F2RL3, CD19, GPER1, CXCL11, DRD1, THY1, IL13, F2R, PLCG1, CXCL10, F2, AKAP6, CEMIP, BDKRB1, CXCL9, NPSR1, PDPK1, SNCA, SRI, TRPC1, ABL1, XCL1, BAX,
EDNRA

Set: positive regulation of release of sequestered calcium ion into cytosol
Any process that activates or increases the frequency, rate or extent of the release into the cytosolic compartment of calcium ions sequestered in the endoplasmic reticulum or mitochondria. (Gene Ontology, GO_0051281)
Link: http://amigo.geneontology.org/amigo/term/GO:0051281
